# HDACs deacetylate histones

Organism: Rattus norvegicus
Source: Reactome, Enrichment Map gene sets
Note: members projected from human orthologs

Genes (23):
- Arid4a (AT-rich interaction domain 4A)
- Arid4b (AT-rich interaction domain 4B)
- Brms1 (BRMS1, transcriptional repressor and anoikis regulator)
- Chd3 (chromodomain helicase DNA binding protein 3)
- Chd4 (chromodomain helicase DNA binding protein 4)
- Gatad2a (GATA zinc finger domain containing 2A)
- Gatad2b (GATA zinc finger domain containing 2B)
- Hdac1 (histone deacetylase 1)
- Hdac2 (histone deacetylase 2)
- Hmg20b (high mobility group 20 B)
- Kdm1a (lysine demethylase 1A)
- Mbd3 (methyl-CpG binding domain protein 3)
- Mta1 (metastasis associated 1)
- Mta2 (metastasis associated 1 family, member 2)
- Mta3 (metastasis associated 1 family, member 3)
- Phf21a (PHD finger protein 21A)
- Rbbp7 (RB binding protein 7, chromatin remodeling factor)
- Rcor1 (REST corepressor 1)
- Rest (RE1-silencing transcription factor)
- Sap18 (Sin3A associated protein 18)
- Sap30 (Sin3A associated protein 30)
- Sap30l (SAP30-like)
- Suds3 (SIN3A corepressor complex component SDS3)

Identifier: 10187081
